# neurodevelopmental disorder with seizures and impaired intellectual and language development

Organism: Homo sapiens
Source: Alliance of Genome Resources disease annotations
Evidence codes: IAGP association of genotype and phenotype

An autosomal recessive intellectual developmental disorder that is characterized by intellectual disability, developmental delay, seizures, hypotonia, microcephaly, and dysmorphic features and that has material basis in homozygous or compound heterozygous mutation in the JKAMP gene on chromosome 14q23.

Associated genes (1):
- JKAMP (JNK1/MAPK8 associated membrane protein): implicated, IAGP

Identifier: DOID:0051071
Parent terms: is a autosomal recessive intellectual developmental disorder
